Weight 23098 raw
Homo sapiens, Enrichr library UK Biobank GWAS v1

Set type: genes mapped to variants associated with a trait
Resource: https://www.ukbiobank.ac.uk/tag/gwas/

Genes (682):
AADAT, AAK1, ABCB7, ABHD17C, ACAN, ACOT11, ACOXL, ACSL6, ACSS1, ACSS2, ADAMTS10, ADAMTS17, ADAMTSL3, ADARB1, ADCY4, ADCY9, ADGRB2, ADGRG6, ADGRL2, ADGRL3, ADH1B, ADK, AFF3, AGAP1, AGBL4,
AGER, AHCY, AK5, AKAP6, AKAP7, ALDH2, ALKAL2, ANAPC10, ANAPC4, ANGPTL7, ANKRD11, ANKRD26, ANKRD31, ANKRD6, ANKS1B, AP3B1, AP3D1, APC, ARHGAP15, ARHGEF26, ARPP21, ARSJ, ASIC2, ASL, ASXL3,
ATAD2B, ATAD5, ATG4B, ATP13A1, ATP2B1, ATP7A, ATRX, AUTS2, AXIN1, BAG6, BANK1, BBS1, BCKDHB, BCL11B, BCL2, BCL7A, BDNF, BEND5, BHLHE22, BLK, BMP2, BMP6, BNC2, BNIPL, BORCS7,
BPTF, BRINP3, BRPF3, BRWD3, BSN, C12orf42, C14orf39, C17orf58, C2orf69, C3orf38, C4orf33, C9orf153, CABLES1, CACNA1C, CACUL1, CADM2, CADPS, CADPS2, CALCA, CALCR, CALN1, CAMK1G, CAMK2N2, CAMKMT, CAND2,
CARINH, CARMIL1, CASK, CAST, CBLL2, CBLN4, CCDC171, CCDC71, CCDC85A, CCDC91, CCND1, CCND2, CCND3, CCNE1, CCNH, CD151, CDC25A, CDH11, CDH13, CDH20, CDH7, CDK6, CDKAL1, CELF1, CENPC,
CENPW, CEP120, CGGBP1, CHCHD7, CHD7, CHFR, CHRDL1, CIT, CITED2, CKB, CNBD2, CNNM2, CNTNAP4, COBLL1, COLGALT2, COPG1, COX6A1, CPLANE1, CPNE4, CPS1, CRH, CRIM1, CRTAC1, CRTC1, CSF2,
CSMD2, CTBP2, CUX2, CWH43, CXXC5, CYBRD1, CYSLTR1, DACH2, DAGLB, DAXX, DCAF8L2, DCST2, DCUN1D4, DDAH1, DDC, DEFB112, DGKH, DIDO1, DIPK2B, DIRC3, DIS3L2, DLEU7, DLK1, DMD, DNAH10,
DNAH14, DNAJB4, DNAJC1, DNM3, DOCK11, DPYD, DUSP6, DYNC1I2, E2F1, E2F7, EBF2, EDA2R, EDNRB, EFEMP1, EFNA5, EFR3B, EHBP1, EIF3C, ELAVL2, EMC3, EPB41L1, EPB41L4B, EPHA3, EPPK1, ERBB4,
ERI1, ESR1, ETAA1, ETS2, ETV5, EXOSC10, EXOSC9, EYS, FAF1, FAIM2, FAM182B, FAM220A, FANCL, FARS2, FBXL17, FBXO27, FBXO4, FBXW11, FGF16, FGF18, FH, FHIT, FLT3, FNDC3B, FOXO3,
FOXP2, FPGT-TNNI3K, FRG1BP, FSHB, FTO, GABBR1, GABRB3, GAK, GALNTL6, GATB, GBE1, GCKR, GCNT4, GDF5, GGT7, GHR, GINS1, GIPR, GIT1, GMDS, GNA12, GNAT2, GNGT1, GNPDA2, GP2,
GPC6, GPR26, GPR61, GRIA1, GRID1, GRM4, GRP, GSK3B, GTF3A, GTPBP2, GYPA, H2BC6, HAGHL, HAPSTR1, HEXIM2, HEY2, HEYL, HHIP, HHLA2, HINT1, HIVEP1, HIVEP3, HLA-DQA2, HLA-DQB1, HMGA2,
HNF1A, HNF4G, HOMEZ, HPCAL1, HR, HS6ST3, HSD17B12, HTR1A, HUWE1, ID4, IGF1R, IGF2BP1, IGF2BP2, IL13RA1, IL27, ILF3, ILRUN, INS, INS-IGF2, INSR, IPO9, IRF2BPL, IRX1, ISCA1, ISL1,
ITCH, ITGAL, ITM2A, ITPR2, ITSN2, JADE2, JAKMIP3, JAZF1, JHY, KANSL1, KAT6B, KCNB2, KCND3, KCNE4, KCNH2, KCNJ15, KCNK3, KCNQ1, KCNT2, KCTD15, KDM2A, KIT, KLF16, KLF7, KLHL20,
KLHL24, KMT5A, KNTC1, KRTAP4-16, KRTAP4-9, KSR2, L3MBTL3, LCORL, LDLRAD4, LIN28B, LIN7B, LINGO1, LINGO2, LMO3, LMX1B, LONRF2, LRFN2, LRFN5, LRP1B, LRRC53, LTBP1, LUZP1, LYZL4, MACF1, MACROD2,
MAD1L1, MAFF, MAGEE1, MAML3, MAN1A1, MAP2K5, MAST3, MAST4, MC4R, MCHR2, MCPH1, MDGA2, MED13L, MED23, MEF2C, METAP1D, METTL15, METTL4, MEX3A, MGA, MGMT, MLLT10, MMS22L, MPPED2, MSMP,
MST1R, MTMR11, MTMR3, MUC22, MUCL3, MVK, MYO19, MYO1H, NAALAD2, NANP, NAV1, NCKAP5, NCOR2, NECTIN2, NEDD1, NEGR1, NEO1, NEXMIF, NFAT5, NFIC, NFIL3, NFKBIA, NFU1, NHSL3, NIM1K,
NKAIN2, NLGN1, NOX4, NPC1, NPIPB6, NR2F1, NR3C1, NREP, NRP1, NRXN3, NSUN3, NTAN1, NTNG1, NTRK2, NUCKS1, NUDT12, NUDT6, OLFM4, OPCML, OPRM1, OPTC, OR12D2, OTOL1, OTUD4, OTUD7B,
P2RY10, PA2G4, PABPC4L, PACS1, PAH, PAPPA, PAPPA2, PARD3B, PARK7, PATJ, PAX2, PBDC1, PBX2, PCDH17, PCDH18, PCDH7, PCDH9, PCSK1, PCSK5, PDCD6, PDE1A, PDE1C, PDE2A, PDE4B, PDILT,
PDZRN4, PEX2, PHACTR1, PHC2, PHC3, PIEZO1, PIK3C3, PIK3R1, PINX1, PIP5K1B, PKD1, PKHD1, PKIA, PLAG1, PLEKHA1, PLPP3, PMFBP1, PNPLA1, POC5, POM121C, POM121L2, POMC, PPARD, PPIL6, PPL,
PPP1CB, PPP6R3, PPTC7, PRKD1, PRKG2, PRMT6, PRORP, PRPH2, PRR13, PRRC2A, PRSS16, PSD4, PSMD7, PTBP2, PTCH1, PTGFR, PTPN14, PTPRJ, PURG, PWP1, PXMP4, QKI, RAB11FIP4, RAB27B, RABEP1,
RABGAP1L, RAD52, RALY, RALYL, RANBP17, RAPGEF6, RAPGEFL1, RARB, RASGEF1B, RASGRF1, RBL1, RBM19, RBM26, RBMS3, RCC1L, REEP2, REEP5, RELN, RHCG, RILPL2, RIT2, RNF144B, ROBO2, RPL6, RPS24,
RPS6KA5, RPTOR, RRAS2, RRH, RRN3, RSBN1L, RSU1, RTN4, RTN4RL1, SART1, SCAND3, SCGN, SCMH1, SCN4A, SCRIB, SEC16B, SEL1L, SELENOP, SEMA3F, SETBP1, SETD5, SGO1, SH2B1, SHROOM4, SHTN1,
SKAP1, SLBP, SLC15A5, SLC16A2, SLC16A7, SLC22A3, SLC25A37, SLC2A2, SLC30A10, SLC35E2B, SLC38A2, SLC39A11, SLC39A13, SLC39A8, SLC6A4, SLF2, SLIT2, SMAD3, SMCHD1, SMPD3, SNTA1, SNU13, SNX11, SNX19, SOCS2,
SOX5, SP9, SPAG6, SPATA17, SPHKAP, SPOCD1, SPRED1, SPRY4, SRRM2, SSBP2, SSH3, SSTR5, ST7L, STAP1, STC2, STX1B, STXBP6, SYT14, SYT16, TAL1, TAOK2, TBX22, TCF7L2, TDRD1, TEAD1,
TENM2, TET2, TEX10, TEX29, TFAP2B, TGFB2, TLCD5, TLR4, TMEFF2, TMEM160, TMEM161B, TMEM18, TMEM182, TMEM219, TMEM263, TMEM60, TNFSF13, TNKS, TNRC6A, TNRC6B, TOM1L1, TOP6BL, TOX4, TP53, TRA2A,
TRAF3, TRIB1, TRIM13, TRIM26, TRIM27, TRIM66, TRIP12, TRPS1, TSEN15, TSNARE1, TTC34, TUBG2, TYRO3, UBE2E3, UBE2V2, UBE3D, UBTF, UBXN7, ULK4, UNC79, UNCX, UPK3B, USP25, USP36, UTP18,
VGLL4, VIRMA, WBP2, WNK1, XXYLT1, YTHDF3, YWHAB, YWHAQ, ZBTB24, ZBTB38, ZBTB7B, ZC3H4, ZCCHC24, ZDHHC15, ZEB2, ZFAT, ZFHX3, ZFHX4, ZFP64, ZFYVE1, ZIC3, ZMIZ2, ZNF112, ZNF19, ZNF322,
ZNF346, ZNF800, ZRANB1, ZSCAN16, ZSCAN2, ZSCAN9, ZZEF1
